Organism: Homo sapiens
Source: miEAA, NPInter mature

microRNAs (59):
- hsa-miR-569
- hsa-miR-1208
- hsa-miR-4297
- hsa-miR-600
- hsa-miR-153-3p
- hsa-miR-223-3p
- hsa-miR-425-3p
- hsa-miR-627-5p
- hsa-miR-570-3p
- hsa-miR-3116
- hsa-miR-3184-5p
- hsa-miR-3199
- hsa-miR-4303
- hsa-miR-3137
- hsa-miR-875-3p
- hsa-miR-367-3p
- hsa-miR-27b-3p
- hsa-miR-1302
- hsa-miR-579-3p
- hsa-miR-494-3p
- hsa-miR-302b-3p
- hsa-miR-578
- hsa-miR-576-3p
- hsa-miR-2117
- hsa-miR-3176
- hsa-miR-452-3p
- hsa-miR-3122
- hsa-miR-1267
- hsa-miR-140-3p
- hsa-miR-431-3p
- hsa-miR-4298
- hsa-miR-655-3p
- hsa-miR-214-3p
- hsa-miR-27a-3p
- hsa-miR-2116-3p
- hsa-miR-622
- hsa-miR-103a-2-5p
- hsa-miR-365a-3p
- hsa-miR-624-3p
- hsa-miR-1261
- hsa-miR-889-3p
- hsa-miR-520f-3p
- hsa-miR-374a-3p
- hsa-miR-2053
- hsa-miR-410-3p
- hsa-miR-374b-3p
- hsa-miR-24-2-5p
- hsa-miR-190b-5p
- hsa-miR-148b-3p
- hsa-miR-190a-5p
- hsa-miR-129-5p
- hsa-miR-423-3p
- hsa-miR-302d-3p
- hsa-miR-22-3p
- hsa-miR-708-3p
- hsa-miR-1911-3p
- hsa-miR-101-3p
- hsa-miR-144-3p
- hsa-miR-1284

microRNA set: RGS1
